Organism: Homo sapiens
Source: Enrichr library Rummagene signatures
Set type: gene sets mined from supplementary tables of open-access papers
Resource: https://rummagene.com/

Labelled up (11):
- PNP (purine nucleoside phosphorylase)
- PTGS2 (prostaglandin-endoperoxide synthase 2)
- NFIL3 (nuclear factor, interleukin 3 regulated)
- KLF10 (KLF transcription factor 10)
- NR4A3 (nuclear receptor subfamily 4 group A member 3)
- APOLD1 (apolipoprotein L domain containing 1)
- PPP1R15A (protein phosphatase 1 regulatory subunit 15A)
- NR4A2 (nuclear receptor subfamily 4 group A member 2)
- CD200 (CD200 molecule)
- RASD1 (ras related dexamethasone induced 1)
- BHLHE40 (basic helix-loop-helix family member e40)

Gene set: PMC8247203-12894 2021 856 MOESM1 ESM.docx-1-Up-regulated Genes Good Prognosis HR 1 Quadratic Down Genes 6
Study: PMC8247203
